muscle cell of wing basalar muscle b2
Drosophila melanogaster, FlyBase phenotype annotations (phenotypic class, or the anatomical structure affected)

Muscle cell that is part of a wing basalar muscle b2.

Identifier: FBbt:00003385
Synonyms: b2 cell; m.ab. 2 cell; muscle cell of basalar muscle 51; muscle cell of direct flight muscle 51; pa3 cell; sternobasalar muscle cell
Parent terms: is a muscle cell of basalar muscle; part of wing basalar muscle b2

Genes whose perturbation gives this phenotype (1):
- ap (apterous): ap<4> PMID:11076753; ap<rK568> PMID:11076753
